Organism: Homo sapiens
Source: DISEASES (Jensen lab), knowledge channel; confidence from 1 to 5

Genes annotated directly (1):
- TTN (titin): confidence 5, MedlinePlus

Term: myofibrillar myopathy 9
A myofibrillar myopathy characterized by adult onset of slowly progressive muscle weakness involving the diaphragm and resulting in respiratory insufficiency that has material basis in heterozygous mutation in the TTN gene on chromosome 2q31.
Identifier: DOID:0111188
Synonyms: distal myopathy with early respiratory failure, autosomal dominant; Edstrom Myopathy; hereditary inclusion body myopathy with early respiratory failure; Hereditary Myopathy with Early Respiratory Failure; HIBM-ERF; HMERF
Parent terms: is a myofibrillar myopathy; is a respiratory failure; is a distal myopathy
